MRF binding
Sus scrofa, Gene Ontology annotations

Binding to Myogenic Regulatory Factor (MRF), a member of the basic Helix-Loop-Helix (bHLH) superfamily of transcription factors.

Identifier: GO:0043426
Parent terms: is a bHLH transcription factor binding
Aspect: molecular function
Evidence codes: IEA electronic annotation

Genes annotated directly: enables, IEA (5):
- CREBBP (CREB binding protein)
- BHLHE41 (basic helix-loop-helix family member e41)
- BHLHE40 (basic helix-loop-helix family member e40)
- KDM1A (lysine demethylase 1A)
- KLF5 (KLF transcription factor 5)
